# geranylgeranyl diphosphate catabolic process

Organism: Gallus gallus
Source: Gene Ontology annotations
Aspect: biological process
Evidence codes: IEA electronic annotation

The chemical reactions and pathways resulting in the breakdown of geranylgeranyl diphosphate.

Genes annotated directly (1):
- A0A8V0YSP1: involved in, IEA

Identifier: GO:1902247
Synonyms: geranylgeranyl diphosphate breakdown; geranylgeranyl diphosphate catabolism; geranylgeranyl diphosphate degradation
Parent terms: is a phospholipid catabolic process; is a terpenoid catabolic process; is a geranylgeranyl diphosphate metabolic process
